Organism: Homo sapiens
Source: Human Phenotype Ontology gene annotations

Genes with this phenotype in their diseases (5):
- SFRP4 (secreted frizzled related protein 4): Pyle disease (ORPHA:3005, frequent)
- SOST (sclerostin): craniodiaphyseal dysplasia, autosomal dominant (OMIM:122860, 1/1)
- TGFB1 (transforming growth factor beta 1): Camurati-Engelmann disease (ORPHA:1328, very frequent)
- AMER1 (APC membrane recruitment protein 1): osteopathia striata with cranial sclerosis (OMIM:300373)
- CSF1R (colony stimulating factor 1 receptor): brain abnormalities, neurodegeneration, and dysosteosclerosis (OMIM:618476, 2/4)

Further genes annotated to more specific terms (11):
- ANKH (ANKH inorganic pyrophosphate transport regulator)
- AP1S2 (adaptor related protein complex 1 subunit sigma 2)
- CLCN7 (Cl-/H+ antiporter 7)
- DVL1 (dishevelled segment polarity protein 1)
- FAM111A (FAM111 trypsin like peptidase A)
- KL (klotho)
- LRP5 (LDL receptor related protein 5)
- PLEKHM1 (pleckstrin homology and RUN domain containing M1)
- SLC39A14 (solute carrier family 39 member 14)
- TBCE (tubulin folding cofactor E)
- TCIRG1 (T cell immune regulator 1, ATPase H+ transporting V0 subunit a3)

Phenotype: Craniofacial osteosclerosis
Abnormally increased density of craniofacial bone tissue.
Identifier: HP:0005464
Parent terms: is a Increased bone mineral density; is a Abnormal facial skeleton morphology
Child terms with annotated genes: Calvarial osteosclerosis (8); Osteosclerosis of the base of the skull (4)
